# HIVEP3 (HIVEP zinc finger 3)

Organism: Homo sapiens
Source: TFLink, small- and large-scale evidence

Targets (4):
FAM53C, HYAL2, POLR1G, PPP1R13L
